actin filament uncapping
Mus musculus, Gene Ontology annotations

The removal of capping protein from the end of actin filaments to free the ends for addition, exchange or removal of further actin subunits.

Identifier: GO:0051695
Synonyms: F-actin uncapping
Parent terms: is a positive regulation of actin filament depolymerization
Child terms with annotated genes: barbed-end actin filament uncapping (1)
Aspect: biological process
Evidence codes: IEA electronic annotation; ISO sequence orthology

Genes annotated directly (1):
- Actn2 (actinin alpha 2): involved in, IEA; ISO

Further genes annotated to more specific terms (1):
- Carmil1 (capping protein regulator and myosin 1 linker 1)
